metanephric interstitial fibroblast development (GO:0072259)
Homo sapiens, miEAA, GO Annotations indirect mature

microRNAs (4):
- hsa-miR-200c-3p
- hsa-miR-21-5p
- hsa-miR-451a
- hsa-miR-93-5p
